striated muscle cell development
Homo sapiens, Harmonizome dataset GO Biological Process Annotations 2025

The process whose specific outcome is the progression of a striated muscle cell over time, from its formation to the mature structure. Striated muscle cells contain fibers that are divided by transverse bands into striations, and cardiac and skeletal muscle are types of striated muscle. (Gene Ontology, GO_0055002)

Link: http://amigo.geneontology.org/amigo/term/GO:0055002
Set type: biological process
Association: gene-biological process associations from curated gene annotations
Measurement: association by literature curation

Genes (28):
LMOD2, MYOZ1, TMOD2, LRRC10, LMOD3, SDC1, IGF1, ASB2, NKX2-5, TTR, TMOD4, MYOD1, TMOD1, PGM5, ALPK2, SLC8A1, MYL9, CXADR, TMOD3, MYH11, CAPN3, TCAP, FLII, KLHL41, ALPK3,
MYH6, LMOD1, VEGFA
